Gene list: HP_TIBIAL_TORSION
Species: Homo sapiens
Database: MSigDB 2026.2.Hs, Human Phenotype Ontology
Description: Tibial torsion. Twisted position of the tibia (shin bone) associated with pathological rotation of the leg. [https://orcid.org/0009-0006-4530-3154]
Exact source: HP:0100694

Members (27):
- DDX6 (DEAD-box helicase 6)
- COL2A1 (collagen type II alpha 1 chain)
- KDM6B (lysine demethylase 6B)
- CPA6 (carboxypeptidase A6)
- COL9A3 (collagen type IX alpha 3 chain)
- GABRD (gamma-aminobutyric acid type A receptor subunit delta)
- FGF13 (fibroblast growth factor 13)
- HCN1 (hyperpolarization activated cyclic nucleotide gated potassium channel 1)
- STX1B (syntaxin 1B)
- SLC26A2 (solute carrier family 26 member 2)
- COL9A2 (collagen type IX alpha 2 chain)
- FIBP (FGF1 intracellular binding protein)
- RBM8A (RNA binding motif protein 8A)
- PRR12 (proline rich 12)
- GABRA1 (gamma-aminobutyric acid type A receptor subunit alpha1)
- SCN1A (sodium voltage-gated channel alpha subunit 1)
- GABRG2 (gamma-aminobutyric acid type A receptor subunit gamma2)
- SLC32A1 (solute carrier family 32 member 1)
- PRRT2 (proline rich transmembrane protein 2)
- TTI1 (TELO2 interacting protein 1)
- SCN1B (sodium voltage-gated channel beta subunit 1)
- SCN2A (sodium voltage-gated channel alpha subunit 2)
- SCN9A (sodium voltage-gated channel alpha subunit 9)
- ADGRV1 (adhesion G protein-coupled receptor V1)
- TAF4 (TATA-box binding protein associated factor 4)
- SLC29A3 (solute carrier family 29 member 3)
- PCDH19 (protocadherin 19)
